# chemical compound accumulation: increased (lanosterol)

Organism: Saccharomyces cerevisiae S288C
Source: Saccharomyces Genome Database phenotype annotations

Genes whose perturbation gives this phenotype (8):
- DAP1 (Dap1p): null, classical genetics PMID:17954932
- MGE1 (mitochondrial nucleotide exchange factor MGE1): overexpression, classical genetics PMID:28720726
- BRL1 (Brl1p): conditional, classical genetics, permissive temperature (24°C), similar results with brl1-2 PMID:26432634
- PDR18 (ATP-binding cassette multidrug transporter PDR18): null, classical genetics, 2-fold accumulation detected in plasma membrane PMID:21831043
- YTA7 (chromatin segregase YTA7): null, classical genetics, 2-fold increase relative to wildtype PMID:19416104
- ARV1 (sterol homeostasis protein ARV1): reduction of function, classical genetics, altered sterol composition with accumulation of lanosterol PMID:32678853
- MEU1 (S-methyl-5-thioadenosine phosphorylase): null, classical genetics, increased levels of lanosterol on the null mutant PMID:40375736
- PDR16 (phosphatidylinositol transporter): reduction of function, classical genetics, miconazole (5ng/ml), increased accumulation of lanosterol, an early sterol precursor in the ergosterol biosynthetic pathw PMID:25066473

Parent terms: is a chemical compound accumulation: increased
